copper ion import
Candida tropicalis MYA-3404, Gene Ontology annotations

The directed movement of copper ions into a cell or organelle.

Identifier: GO:0015677
Synonyms: copper ion uptake
Parent terms: is a copper ion transport
Aspect: biological process
Evidence codes: IEA electronic annotation

Genes annotated directly (1):
- CTR1 (high-affinity Cu transporter): acts upstream of or within, IEA
